Disease: inflammatory bowel disease 10
Species: Rattus norvegicus
Database: Alliance of Genome Resources disease annotations
Description: An inflammatory bowel disease that has material basis in variation in the ATG16L1 gene on chromosome 2q37.
Identifier: DOID:0110885
Synonyms: ATG16L1-RELATED CONDITION; IBD10; inflammatory bowel disease (Crohn disease) 10
Parent terms: is a monogenic disease; is a inflammatory bowel disease
Evidence codes: IEA electronic annotation

Associated genes (2):
- Atg16l2 (autophagy related 16-like 2): implicated via orthology, IEA based on Atg16 (Dme)
- Atg16l1 (autophagy related 16-like 1): implicated via orthology, IEA based on ATG16L1 (Hsa), Atg16 (Dme), Atg16l1 (Mmu)
